# SUMO transferase activity

Organism: Macaca mulatta
Source: Gene Ontology annotations
Aspect: molecular function
Evidence codes: IBA biological aspect of ancestor; IEA electronic annotation

Catalysis of the transfer of SUMO from one protein to another via the reaction X-SUMO + Y = Y-SUMO + X, where both X-SUMO and Y-SUMO are covalent linkages.

Genes annotated directly (4):
- RNF212B (ring finger protein 212B): enables, IBA; IEA
- RANBP2 (RAN binding protein 2): enables, IBA
- PML (PML nuclear body scaffold): enables, IBA
- RNF212 (ring finger protein 212): enables, IBA; IEA

Genes annotated directly: enables, IEA (8):
UBE2I, NSMCE2, MUL1, PIAS3, PIAS2, TOPORS, PIAS1, PIAS4

Further genes annotated to more specific terms (8):
TRIM60 TRIM28 ZMIZ2 ZMIZ1 EGR2 CBX4 ZBED1 ZNF451

Identifier: GO:0019789
Parent terms: is a ubiquitin-like protein transferase activity
Child terms with annotated genes: SUMO conjugating enzyme activity (1); SUMO ligase activity (14)
